Organism: Homo sapiens
Source: ChEA3 tissue library, other lower GI
Content: genes co-expressed with the factor in samples of this tissue

Co-expressed genes (300):
SWAP70, PARD6B, TMEM68, MINDY2, CLEC7A, SOWAHC, AFG2A, RAB21, HEATR3, PAWR, AHR, ZBTB25, CPSF2, LAMP3, ZNF793, FMN1, ZNF268, MCTP1, ZNF431, UGCG, ZNF527, TMEM33, ZNF432, MRPL42, USP8,
RP2, FHIP1A, NCEH1, HELB, ANKRD12, GCNT1P3, ITSN2, FILIP1, DNTTIP2, GNAI3, SDE2, ZNF850, ARID4B, SFT2D2, KLHL8, ZFP30, AGO3, NFE2L3, NAA15, SLC25A32, TAX1BP1, GDAP2, KTN1, ZNF675, LRRFIP1,
ZPR1, CREBRF, NPAT, CLIP1, ATP6V0A2, ZNF264, TMEM41B, DENND6A, RAB3IP, ITGA2, IL1RAP, XIAP, CLPX, HPS3, TMEM209, EPB41L4A, ZNG1A, GABPB2, NETO2, GPR83, IMPG2, KIAA1958, ERO1A, BAZ1A, STIL,
USP6NL, REST, STEAP2, PDHX, RP11-113I24.1, NUP107, DEPDC1B, CRPPA, TMPPE, AEBP2, LRP8, POLK, BDP1, CEP135, ATL3, SBSPON, ZNF543, ESCO1, FBXO45, SCAF11, ZNF347, HYCC2, KRAS, HOOK3, STK26,
PPFIBP1, CASP8, ZNF639, INO80D, ODF2L, UTP15, KIAA0586, ZCCHC2, TNS4, GPR155, CD47, TLR1, RNF217, MPV17L, SIX4, EXPH5, NLRC3, RAB39A, AFTPH, STK17A, SRP19, SRFBP1, ZNF816, ZNF26, RBBP8,
KLHL6, ZNF440, ZNF329, ZNF570, SLC25A16, TIAM1, RNF144B, RIGI, PNPT1, SGTB, ZNF529, SOCS4, SERAC1, RASSF9, PLEKHA1, MLANA, MDM4, ITCH, ORC2, SMU1, RASA2, METTL2B, GMFB, ZMYM6, SCLT1,
EVI2A, FBXL20, STYX, YIPF4, PLEKHA3, KLHL28, ZNF568, ZNF121, GTPBP10, GVINP1, VCPIP1, SRPK1, ZFC3H1, PLEKHD1, ZNF383, UBA6, ARHGEF28, ST8SIA4, HBS1L, SAG, PAPOLG, NMNAT2, ADAMTSL3, MCM8, PLSCR1,
ZNF765, AP4E1, BPIFB5P, NEMF, ZNF566, ANKRD22, ARHGEF38, ZNF461, PTPRO, CYRIB, ABHD18, MSH3, BLZF1, SEH1L, TXK, STAU2, ATF6, STON2, FAM221A, TNFSF13B, PACRGL, SSH2, ZNF382, AGTPBP1, NTNG1,
HERC4, EXOSC6, CTD-2245F17.3, THAP5, LIN7C, FCHO2, LYRM7, MATCAP2, HIF1A, NBN, ZNF616, TMED5, LACTB, SINHCAF, NABP1, MCPH1, CACUL1, KIF3A, USP25, SAMSN1, KIF2A, TAF1B, PTPN2, AC005752.10, NCOA7,
RBL1, ROCK1, F2RL3, FAABTP, ZNF136, HSP90AA1, CCT6A3P, CDC73, UCHL5, ARK2N, RPP14, RAB33B, PUS7, CFAP54, STRIP2, MMP1, ERC2, GOSR1, XRN1, VMA21, H1-4, QTRT2, SLC9A7, AP3B1, GSTCD,
ARHGAP29, NGLY1, SKIL, PIGW, LARP4, TES, MS4A7, MOB1A, MAGT1, LAIR1, FOXN2, HSPA4L, RFFL, PGBD4, PPP1R1C, TYW5, H1-2, PHC3, TUT7, NLRP3, ZNF585B, MTND1P10, SLC30A7, CXCL3, EXOC8,
HDAC9, CCDC186, WAPL, ATXN3, RGPD8, ARPP19, SKAP2, AC025335.1, ARFGEF3, BZW1, GNB4, UBE2W, YOD1, NIN, ZNF791, RO60, RNGTT, HEATR5A, ASTN2, FAM241A, ZNF891, NLRC4, ZNF860, ZNF277, TRIM72

Transcription factor: ARNTL2 (basic helix-loop-helix ARNT like 2)
